Organism: Homo sapiens
Source: miEAA, miRPathDB GO Biological process mature

microRNAs (1):
hsa-miR-378a-3p

microRNA set: ventral spinal cord interneuron specification
